Organism: Mus musculus
Source: Alliance of Genome Resources curated wild-type expression (part 1 of 7)
Aspect: anatomical structure

Genes expressed here (3680):
- Mef2a: (TS28, immunohistochemistry) PMID:9013788; (TS28, northern) PMID:9013788; 1 more
- Pcdh19: (TS26, RNA in situ) PMID:28558017
- Snx18: (TS28, knock-in reporter) PMID:24194600
- Csad (cysteine sulfinic acid decarboxylase): (TS27, RNA in situ) PMID:16033648
- Stk32c: (TS28, knock-in reporter) PMID:24194600
- Pde4d (phosphodiesterase 4D, cAMP specific): (TS22, RNA in situ) PMID:14681479
- Rasa3 (RAS p21 protein activator 3): (TS28, knock-in reporter) PMID:24194600
- Macir: (TS28, knock-in reporter) PMID:24194600
- Rest: (TS28, RNA in situ) PMID:16602821
- Clvs1: (TS28, knock-in reporter) PMID:24194600
- Cxcr6: (TS28, RNA in situ) PMID:16602821
- Slco1c1: (TS28, RNA in situ) PMID:16602821
- Smarca1: (TS28, RNA in situ) PMID:16602821
- Gnas: (TS28, RNA in situ) PMID:16602821
- Bclaf1: (TS28, RNA in situ) PMID:16602821
- Fez1: (TS28, western) PMID:18647754
- Man2b1: (TS22, RNA in situ) PMID:14681479
- Slc9d1: (TS28, knock-in reporter) PMID:24194600
- Slc43a2: (TS23, RNA in situ) PMID:21267068
- Srgap2: (TS27, RNA in situ) PMID:19137586; (TS21, RNA in situ) PMID:19137586; 1 more
- Rfx7: (TS22, RNA in situ) PMID:14681479
- Rubcn: (TS28, RNA in situ) PMID:16602821
- Ube2e1: (TS22, RNA in situ) PMID:22783725; (TS20, RNA in situ) PMID:22783725; 1 more
- Map4k3: (TS22, RNA in situ) PMID:14681479
- Ephb1: (TS23, RNA in situ) PMID:7609620; (TS28, RNA in situ) PMID:16602821; 2 more
- Fev: (TS27, RNA in situ) PMID:15618518; (TS21, RNA in situ) PMID:15618518
- Vps26b: (TS27, RNA in situ) PMID:15618518; (TS21, RNA in situ) PMID:15618518
- Pip4k2c: (TS28, RNA in situ) PMID:15018809; (TS28, knock-in reporter) PMID:24194600
- Ntan1: (TS22, RNA in situ) PMID:14681479
- F2rl2: (TS28, RNA in situ) PMID:16602821
- Eci2: (TS22, RNA in situ) PMID:14681479
- Nefh (neurofilament, heavy polypeptide): (TS28, RNA in situ) PMID:7720210; (TS28, immunohistochemistry) PMID:20394048; 1 more
- Msi2: (TS28, RNA in situ) PMID:16602821; (TS27, RNA in situ) PMID:16033648
- Crb3: (TS28, RNA in situ) PMID:16602821
- Nampt: (TS22, RNA in situ) PMID:14681479
- Tmsb4x: (TS20, RNA in situ) PMID:7739809
- Ebf1: (TS27, RNA in situ) PMID:15618518; (TS22, RNA in situ) PMID:14681479; 5 more
- Slc13a2 (solute carrier family 13 (sodium-dependent dicarboxylate transporter), member 2): (TS22, RNA in situ) PMID:14681479; (TS23, RNA in situ) PMID:21267068
- Trnau1ap: (TS27, RNA in situ) PMID:16033648
- Bnip3: (TS28, RNA in situ) PMID:16602821
- Oxtr: (TS28, RT-PCR) PMID:26442453
- Bicc1: (TS28, RNA in situ) PMID:16602821; (TS27, RNA in situ) PMID:16033648
- Fth1 (ferritin heavy polypeptide 1): (TS28, RNA in situ) PMID:16602821; (TS22, RNA in situ) PMID:14681479
- Tgfbr1: (TS22, RNA in situ) PMID:14681479; (TS28, knock-in reporter)
- Rbck1: (TS28, RNA in situ) PMID:16602821
- Gstt1: (TS22, RNA in situ) PMID:14681479
- Wnt7b: (TS22, RNA in situ) PMID:14681479; (TS22, RNA in situ) PMID:17953485; 1 more
- Dusp2: (TS28, RNA in situ) PMID:16602821
- C1qtnf5 (C1q and tumor necrosis factor related protein 5): (TS28, knock-in reporter) PMID:24194600
- Pigk: (TS22, RNA in situ) PMID:14681479
- Sox9: (TS28, RNA in situ) PMID:16602821; (TS22, RNA in situ) PMID:14681479; 2 more
- Hnrnpdl: (TS22, RNA in situ) PMID:14681479; (TS27, RNA in situ) PMID:16033648; 1 more
- Cdca5: (TS22, RNA in situ) PMID:14681479; (TS28, knock-in reporter) PMID:24194600
- Mcfd2: (TS28, RNA in situ) PMID:16602821
- Adipor2: (TS28, knock-in reporter)
- Chd2 (chromodomain helicase DNA binding protein 2): (TS22, RNA in situ) PMID:14681479
- Zcrb1: (TS27, RNA in situ) PMID:16033648
- Sptlc2: (TS22, RNA in situ) PMID:14681479
- Cnih2: (TS22, RNA in situ) PMID:14681479; (TS28, knock-in reporter) PMID:24194600
- Map3k12: (TS22, RNA in situ) PMID:14681479
- Kit: (TS26, RNA in situ) PMID:28558017
- Ccdc91: (TS28, RNA in situ) PMID:16602821
- Cox5a: (TS22, RNA in situ) PMID:14681479
- S1pr4 (sphingosine-1-phosphate receptor 4): (TS28, RNA in situ) PMID:16602821
- Srsf1 (serine and arginine-rich splicing factor 1): (TS28, RNA in situ) PMID:16602821; (TS27, RNA in situ) PMID:16033648
- Lepr: (TS27, RNA in situ) PMID:10854577; (TS28, RNA in situ) PMID:10854577; 4 more
- Unc13b: (TS28, RNA in situ) PMID:16602821
- Bub1: (TS22, RNA in situ) PMID:14681479
- Ccl17: (TS28, RNA in situ) PMID:16602821
- Tcf7l2: (TS20, immunohistochemistry) PMID:28219675; (TS26, RNA in situ) PMID:9880534; 11 more
- Adrb3: (TS28, RNA in situ) PMID:16602821
- Rps6ka1: (TS28, RNA in situ) PMID:16602821
- Nedd4l: (TS28, RNA in situ) PMID:16602821
- Cacna1g: (TS28, RNA in situ) PMID:16602821
- Pibf1: (TS28, knock-in reporter) PMID:24194600
- Col20a1: (TS28, RNA in situ) PMID:16602821
- Celf5: (TS27, RNA in situ) PMID:16033648
- Rhbdl3: (TS28, RNA in situ) PMID:16602821
- Elavl2: (TS27, RNA in situ) PMID:16033648; (TS28, RNA in situ) PMID:16602821
- Csf1r: (TS28, RNA in situ) PMID:16602821
- Pik3r1: (TS28, RNA in situ) PMID:16602821; (TS22, RNA in situ) PMID:14681479
- Rxfp3: (TS26, RNA in situ) PMID:15351514; (TS24, RNA in situ) PMID:15351514
- Tfpi: (TS28, RNA in situ) PMID:16602821
- Mlxipl: (TS21, RNA in situ) PMID:15618518
- Psap: (TS22, RNA in situ) PMID:14681479
- Hoxa9: (TS27, RNA in situ) PMID:15618518; (TS28, RNA in situ) PMID:16602821
- Nr2e1 (nuclear receptor subfamily 2, group E, member 1): (TS21, RNA in situ) PMID:15618518; (TS27, RNA in situ) PMID:15618518; 2 more
- Lrrk2: (TS28, RT-PCR) PMID:20403420
- Slc61a1: (TS28, RT-PCR) PMID:27272503
- Prdx1: (TS22, RNA in situ) PMID:14681479
- Hnrnpa1: (TS27, RNA in situ) PMID:16033648
- Aff2: (TS28, RNA in situ) PMID:16602821
- Bola1: (TS28, knock-in reporter) PMID:24194600
- Sltm: (TS27, RNA in situ) PMID:16033648
- Spcs2: (TS22, RNA in situ) PMID:14681479
- Rev3l: (TS28, knock-in reporter) PMID:24194600; (TS22, RNA in situ) PMID:14681479
- Plpp3: (TS22, RNA in situ) PMID:14681479; (TS20, immunohistochemistry) PMID:19123136
- Cops7b: (TS28, RNA in situ) PMID:16602821
- Atp6v1h: (TS22, RNA in situ) PMID:14681479
- Nefm (neurofilament, medium polypeptide): (TS23, immunohistochemistry) PMID:35727300; (TS25, immunohistochemistry) PMID:12950086; 3 more
- Syne2: (TS22, RNA in situ) PMID:14681479
- Ogfrl1: (TS28, RNA in situ) PMID:21862448; (TS25, RNA in situ) PMID:21862448; 2 more
- Nfib: (TS27, RNA in situ) PMID:15618518; (TS21, RNA in situ) PMID:15618518; 2 more
- Msi1: (TS27, RNA in situ) PMID:16033648
- Cacng6: (TS28, RNA in situ) PMID:16602821
- Cplx1: (TS28, RNA in situ) PMID:16602821
- Bdnf: (TS28, RNA in situ) PMID:16602821
- Tafa1: (TS28, western) PMID:32123192; (TS28, RT-PCR) PMID:32123192; 1 more
- Alg2 (ALG2 alpha-1,3/1,6-mannosyltransferase): (TS22, RNA in situ) PMID:14681479; (TS28, knock-in reporter) PMID:24194600
- Mars2: (TS28, knock-in reporter) PMID:24194600
- Gtf2e1: (TS22, RNA in situ) PMID:14681479
- Thsd7a: (TS28, RNA in situ) PMID:16602821; (TS28, knock-in reporter) PMID:24194600
- Tpi1: (TS22, RNA in situ) PMID:14681479
- Efnb1: (TS22, RNA in situ) PMID:14681479; (TS28, RNA in situ) PMID:16602821
- Fam217b: (TS28, knock-in reporter) PMID:24194600
- Bcat1: (TS20, RNA in situ) PMID:17150414; (TS24, RNA in situ) PMID:17150414; 2 more
- Pkia: (TS22, RNA in situ) PMID:14681479
- Kdm4b: (TS21, RNA in situ) PMID:15618518
- Rpp14: (TS22, RNA in situ) PMID:14681479
- Mdp1 (magnesium-dependent phosphatase 1): (TS28, knock-in reporter) PMID:24194600
- Ovol1 (ovo like zinc finger 1): (TS28, knock-in reporter) PMID:24194600
- Slc31a1: (TS22, RNA in situ) PMID:14681479
- Ascl1: (TS20, immunohistochemistry) PMID:10588390; (TS20, immunohistochemistry) PMID:16957084; 13 more
- Mettl16: (TS28, knock-in reporter) PMID:24194600
- Npy5r: (TS28, RNA in situ) PMID:16602821
- Ccr5: (TS28, RNA in situ) PMID:16602821
- Mid1: (TS21, RNA in situ) PMID:15618518; (TS27, RNA in situ) PMID:15618518
- Zfhx2: (TS22, RNA in situ) PMID:16257534; (TS23, RNA in situ) PMID:23300874; 3 more
- Pygb: (TS28, RNA in situ) PMID:16602821
- Mtmr3: (TS28, knock-in reporter) PMID:24194600
- Lgi2: (TS26, RNA in situ) PMID:28558017
- Bambi: (TS22, RNA in situ) PMID:14681479
- Ano1: (TS22, RNA in situ) PMID:14681479; (TS21, RNA in situ) PMID:19059364
- Pip4k2b (phosphatidylinositol-5-phosphate 4-kinase, type II, beta): (TS28, RNA in situ) PMID:15018809
- Il10rb: (TS22, RNA in situ) PMID:14681479
- Ptch1: (TS28, RNA in situ) PMID:16602821
- Enox1: (TS28, knock-in reporter) PMID:24194600
- Abcg2: (TS28, knock-in reporter) PMID:24194600
- Cep126 (centrosomal protein 126): (TS28, knock-in reporter) PMID:24194600
- Slc1a3: (TS23, RNA in situ) PMID:21267068; (TS28, knock-in reporter) PMID:24194600
- Srp9: (TS28, knock-in reporter) PMID:24194600
- Stmn4: (TS22, RNA in situ) PMID:14681479
- Epha1: (TS26, RNA in situ) PMID:28558017; (TS28, RNA in situ) PMID:16602821
- Lrig1: (TS22, RNA in situ) PMID:14681479
- Fzd9: (TS20, RNA in situ) PMID:17582687; (TS23, RNA in situ) PMID:21267068
- Bhlhe22: (TS28, RNA in situ) PMID:16602821; (TS21, RNA in situ) PMID:12175497; 1 more
- Bbc3: (TS28, RNA in situ) PMID:16602821
- Eef1a1 (eukaryotic translation elongation factor 1 alpha 1): (TS28, RNA in situ) PMID:16602821
- Pcdh17: (TS22, RNA in situ) PMID:14681479
- Rxrb: (TS27, RNA in situ) PMID:15618518
- Eif4e3: (TS28, RNA in situ) PMID:16602821
- Srek1: (TS27, RNA in situ) PMID:16033648
- Kpna4: (TS22, RNA in situ) PMID:14681479
- Pank4: (TS22, RNA in situ) PMID:14681479
- Intu: (TS28, RNA in situ) PMID:16602821
- Scamp5: (TS28, knock-in reporter) PMID:24194600
- Foxd4: (TS21, RNA in situ) PMID:15618518
- Dnaja1: (TS28, knock-in reporter) PMID:24194600
- Agbl1: (TS28, RNA in situ) PMID:16602821
- Chat: (TS28, RNA in situ) PMID:16602821; (TS28, knock-in reporter) PMID:25071457
- Kbtbd3: (TS21, RNA in situ) PMID:15618518; (TS27, RNA in situ) PMID:15618518
- Tox4: (TS28, knock-in reporter) PMID:24194600
- Cnot1: (TS22, RNA in situ) PMID:14681479; (TS28, RNA in situ) PMID:16602821
- Cfl1: (TS26, RNA in situ) PMID:16919471
- Gsc2: (TS28, RNA in situ) PMID:16602821
- Rnf149: (TS22, RNA in situ) PMID:14681479
- Slc43a3: (TS28, RNA in situ) PMID:16602821
- Nhlrc2: (TS28, RNA in situ) PMID:16602821
- Zdbf2: (TS28, RT-PCR) PMID:24589776
- Cpsf7: (TS27, RNA in situ) PMID:16033648
- Tiam2 (T cell lymphoma invasion and metastasis 2): (TS28, RNA in situ) PMID:11900975
- Kirrel1: (TS22, RNA in situ) PMID:22205279; (TS27, RNA in situ) PMID:28558017
- Eno1: (TS22, RNA in situ) PMID:14681479; (TS28, RNA in situ) PMID:16602821
- Igsf11: (TS28, knock-in reporter) PMID:24194600
- Gstm7: (TS22, RNA in situ) PMID:14681479; (TS28, RNA in situ) PMID:16602821
- Hmgb1: (TS22, immunohistochemistry) PMID:12609598; (TS21, RNA in situ) PMID:15618518
- Map2: (TS22, immunohistochemistry) PMID:12752375; (TS28, RNA in situ) PMID:16602821
- Rarb: (TS24, immunohistochemistry) PMID:8174226; (TS27, immunohistochemistry) PMID:8174226; 1 more
- Aldoc (aldolase C, fructose-bisphosphate): (TS22, RNA in situ) PMID:14681479; (TS28, RNA in situ) PMID:16602821
- Pou3f4 (POU domain, class 3, transcription factor 4): (TS28, RNA in situ) PMID:16602821; (TS21, RNA in situ) PMID:15618518; 4 more
- Myo5a: (TS28, RNA in situ) PMID:16602821
- Slc67a1: (TS22, RNA in situ) PMID:14681479
- C130051G18Rik: (TS28, RNA in situ) PMID:16602821
- Rgs9: (TS28, RNA in situ) PMID:16602821
- Dynll1: (TS28, RNA in situ) PMID:16602821
- Ppp2ca: (TS22, RNA in situ) PMID:14681479
- Htra1: (TS26, RT-PCR) PMID:15557215
- Slc6a4: (TS28, RT-PCR) PMID:17408864; (TS28, RNA in situ) PMID:16602821; 1 more
- Gm20186: (TS22, RNA in situ) PMID:14681479
- Aldh18a1: (TS22, RNA in situ) PMID:14681479
- Zer1: (TS28, RNA in situ) PMID:16602821
- Csrp1 (cysteine and glycine-rich protein 1): (TS22, RNA in situ) PMID:14681479
- Gapdh: (TS22, RNA in situ) PMID:14681479
- Creb3l4: (TS28, RNA in situ) PMID:16602821
- Htr1d: (TS28, RNA in situ) PMID:16602821
- Qrfprl: (TS22, RNA in situ) PMID:14681479
- Ccnc (cyclin C): (TS28, RNA in situ) PMID:16602821
- Pcdhg: (TS22, RNA in situ) PMID:14681479
- Smo: (TS28, RNA in situ) PMID:16602821
- Dppa3: (TS28, RNA in situ) PMID:16602821
- Gucy1b1: (TS22, RNA in situ) PMID:14681479
- Sucla2: (TS22, RNA in situ) PMID:14681479
- Limch1: (TS28, RNA in situ) PMID:16602821; (TS28, knock-in reporter) PMID:24194600
- Abcf2: (TS22, RNA in situ) PMID:14681479
- Sema3a: (TS22, RNA in situ) PMID:14681479; (TS28, RNA in situ) PMID:16602821
- Arf1: (TS28, western) PMID:38227057
- Ak4: (TS28, RNA in situ) PMID:16602821; (TS22, RNA in situ) PMID:14681479
- Id4: (TS21, RNA in situ) PMID:15618518
- Ogt: (TS22, RNA in situ) PMID:14681479
- Pdxp: (TS22, RNA in situ) PMID:14681479
- Cacna1s: (TS28, RNA in situ) PMID:16602821; (TS28, knock-in reporter) PMID:24194600
- Pitx2: (TS21, RNA in situ) PMID:15618518; (TS22, RNA in situ) PMID:9347917; 5 more
- Plxnb2: (TS22, RNA in situ) PMID:14681479
- Pcp4l1: (TS28, RNA in situ) PMID:15053978
- Pcdh18 (protocadherin 18): (TS26, RNA in situ) PMID:28558017; (TS27, RNA in situ) PMID:11716507
- Mrpl18: (TS28, knock-in reporter) PMID:24194600
- Cxcl9: (TS28, RNA in situ) PMID:16602821
- Sp5: (TS28, knock-in reporter) PMID:24194600
- Pde1a: (TS22, RNA in situ) PMID:14681479
- Atxn1: (TS28, RNA in situ) PMID:8789437; (TS21, RNA in situ) PMID:15618518
- Nr1d1: (TS23, RNA in situ) PMID:21192082
- Sem1 (SEM1, 26S proteasome complex subunit): (TS22, RNA in situ) PMID:14681479
- Bsg: (TS28, RNA in situ) PMID:9572580
- Crtac1: (TS23, RNA in situ) PMID:21817055
- Cdc42ep1 (CDC42 effector protein 1): (TS28, RNA in situ) PMID:16602821
- Kif5a (kinesin family member 5A): (TS28, RNA in situ) PMID:16602821; (TS22, RNA in situ) PMID:14681479
- Plp2: (TS28, RNA in situ) PMID:16602821
- Lrp10: (TS28, RNA in situ) PMID:16602821
- Tub: (TS24, RNA in situ) PMID:9700199; (TS28, RNA in situ) PMID:9700199; 2 more
- Atp1b1 (ATPase, Na+/K+ transporting, beta 1 polypeptide): (TS22, RNA in situ) PMID:14681479; (TS28, RNA in situ) PMID:16602821; 1 more
- Rab23: (TS28, RNA in situ) PMID:16602821
- Crls1 (cardiolipin synthase 1): (TS22, RNA in situ) PMID:14681479
- Polr1d: (TS22, RNA in situ) PMID:14681479
- Ca11: (TS22, RNA in situ) PMID:14681479
- Nr4a1: (TS27, RNA in situ) PMID:15618518
- Rgs8: (TS28, RNA in situ) PMID:16602821
- Arpc1b: (TS28, RNA in situ) PMID:16602821
- Hoxa2: (TS21, immunohistochemistry) PMID:11209945; (TS22, RNA in situ) PMID:14681479
- Pnpla6: (TS28, RNA in situ) PMID:10640712
- Adora2b (adenosine A2b receptor): (TS28, RNA in situ) PMID:16602821
- Cacna1c: (TS28, knock-in reporter)
- Stat5a: (TS28, RNA in situ) PMID:16602821; (TS21, RNA in situ) PMID:15618518
- Gnpat: (TS22, RNA in situ) PMID:14681479
- Pcsk1n: (TS22, RNA in situ) PMID:14681479
- Brd3: (TS21, RNA in situ) PMID:15618518; (TS27, RNA in situ) PMID:15618518
- Rsrp1: (TS28, RNA in situ) PMID:16602821
- Vcam1: (TS28, RNA in situ) PMID:16602821
- Zrsr2-ps1: (TS27, RNA in situ) PMID:16033648
- Atoh1: (TS28, RNA in situ) PMID:16602821
- Crk: (TS28, RNA in situ) PMID:16602821
- Nrtn: (TS28, RNA in situ) PMID:16602821
- Btg1: (TS28, RNA in situ) PMID:16602821
- Nrsn1: (TS28, knock-in reporter) PMID:24194600; (TS28, western) PMID:16527258
- Cpe: (TS28, RNA in situ) PMID:16602821; (TS22, RNA in situ) PMID:14681479
- Ndufa13 (NADH:ubiquinone oxidoreductase subunit A13): (TS28, RNA in situ) PMID:16602821; (TS22, RNA in situ) PMID:14681479
- Siah1b: (TS22, RNA in situ) PMID:14681479
- Neurog1: (TS22, RNA in situ) PMID:17953485; (TS22, RNA in situ) PMID:14681479; 2 more
- Adcy3: (TS28, RNA in situ) PMID:16615126; (TS22, RNA in situ) PMID:14681479
- Atp6v1g1: (TS22, RNA in situ) PMID:14681479
- 9130024F11Rik: (TS22, RNA in situ) PMID:14681479; (TS22, RNA in situ) PMID:17953485
- Unc5c: (TS25, RNA in situ) PMID:21862448; (TS28, RNA in situ) PMID:21862448; 5 more
- Ednrb: (TS28, RNA in situ) PMID:16602821
- Rap2b: (TS28, knock-in reporter) PMID:24194600
- Farp2: (TS28, RNA in situ) PMID:16602821
- Trim5: (TS28, RNA in situ) PMID:16602821
- Srm: (TS22, RNA in situ) PMID:14681479
- Ret: (TS26, RNA in situ) PMID:28558017; (TS21, RNA in situ) PMID:15618518; 1 more
- Ppm1f: (TS28, knock-in reporter)
- Lrfn2 (leucine rich repeat and fibronectin type III domain containing 2): (TS28, RNA in situ) PMID:16602821
- Cntn3: (TS22, RNA in situ) PMID:14681479
- Uso1: (TS28, RNA in situ) PMID:16602821
- Gtpbp2: (TS28, RNA in situ) PMID:16602821
- Dach1: (TS20, RNA in situ) PMID:10502109; (TS28, knock-in reporter) PMID:24194600
- Naip5 (NLR family, apoptosis inhibitory protein 5): (TS28, RNA in situ) PMID:16602821
- Sema3c (sema domain, immunoglobulin domain (Ig), short basic domain, secreted, (semaphorin) 3C): (TS28, RNA in situ) PMID:16602821; (TS22, RNA in situ) PMID:14681479
- Eif2ak2: (TS27, RNA in situ) PMID:16033648
- Bmp4: (TS22, RNA in situ) PMID:14681479; (TS28, RNA in situ) PMID:16602821
- Crhr2: (TS28, RNA in situ) PMID:16602821
- Glrb: (TS22, RNA in situ) PMID:14681479
- Ctsc: (TS28, knock-in reporter); (TS28, RNA in situ) PMID:16602821
- Malat1: (TS28, RNA in situ) PMID:16602821
- Ilf3: (TS27, RNA in situ) PMID:16033648
- Nr4a3: (TS21, RNA in situ) PMID:15618518
- Dkk3: (TS20, RNA in situ) PMID:15527894; (TS22, RNA in situ) PMID:14681479; 3 more
- Api5: (TS28, RNA in situ) PMID:16602821
- Mndal: (TS28, RNA in situ) PMID:16602821
- Epb41l1: (TS28, knock-in reporter) PMID:24194600
- Nomo1: (TS28, RNA in situ) PMID:16602821
- Psd: (TS28, RNA in situ) PMID:16707115
- Ccr8: (TS28, RNA in situ) PMID:16602821
- Khdrbs2 (KH domain containing, RNA binding, signal transduction associated 2): (TS27, RNA in situ) PMID:16033648
- Drd1: (TS22, RNA in situ) PMID:14681479; (TS28, RNA in situ) PMID:16602821
- Six2: (TS27, RNA in situ) PMID:15618518
- Fos: (TS21, RNA in situ) PMID:15618518; (TS27, RNA in situ) PMID:15618518
- Plcl2: (TS22, RNA in situ) PMID:14681479
- Copg1: (TS22, RNA in situ) PMID:14681479
- Ccna2 (cyclin A2): (TS22, RNA in situ) PMID:14681479; (TS28, RNA in situ) PMID:16602821
- A230006K03Rik: (TS28, RT-PCR) PMID:16404148
- Twf1: (TS22, RNA in situ) PMID:14681479
- Gna13: (TS28, RNA in situ) PMID:16602821
- Smad1: (TS25, RNA in situ) PMID:9566949; (TS22, RNA in situ) PMID:14681479
- Ddr1: (TS28, RNA in situ) PMID:16602821
- Hcfc2: (TS28, RNA in situ) PMID:16602821
- Rarg: (TS27, immunohistochemistry) PMID:8174226; (TS24, immunohistochemistry) PMID:8174226; 1 more
- Ier5: (TS28, RNA in situ) PMID:16602821
- Sqstm1: (TS21, RNA in situ) PMID:15618518
- Crabp1 (cellular retinoic acid binding protein I): (TS22, RNA in situ) PMID:14681479
- Epha3: (TS26, RNA in situ) PMID:28558017; (TS21, RNA in situ) PMID:15892098; 10 more
- Dyrk1a: (TS28, RNA in situ) PMID:16602821
- Foxl1: (TS22, RNA in situ) PMID:14681479; (TS27, RNA in situ) PMID:15618518
- Grcc10 (gene rich cluster, C10 gene): (TS28, knock-in reporter) PMID:24194600
- Nmnat2: (TS22, RNA in situ) PMID:14681479
- Stox2: (TS28, knock-in reporter) PMID:24194600
- Polr2h (polymerase (RNA) II (DNA directed) polypeptide H): (TS22, RNA in situ) PMID:14681479
- Timm10b: (TS28, knock-in reporter) PMID:24194600
- Sncg: (TS28, RNA in situ) PMID:16602821
- Camk1: (TS26, RNA in situ) PMID:17056143; (TS27, RNA in situ) PMID:17056143; 2 more
- Eda: (TS20, RNA in situ) PMID:12972005
- Ca7: (TS28, knock-in reporter) PMID:24194600
- Mrgpre: (TS28, knock-in reporter) PMID:24194600
- Mthfr: (TS22, RNA in situ) PMID:14681479; (TS28, RNA in situ) PMID:16602821
- Kif21a: (TS28, knock-in reporter) PMID:24194600
- Chn1: (TS28, RNA in situ) PMID:16602821; (TS28, knock-in reporter) PMID:24194600
- Kcna1: (TS22, RNA in situ) PMID:9671659; (TS25, RNA in situ) PMID:9671659
- Nkx2-2: (TS20, RNA in situ) PMID:31872525; (TS20, RNA in situ) PMID:1346742; 8 more
- Ehf (ets homologous factor): (TS28, RNA in situ) PMID:16602821
- Ncam1: (TS21, immunohistochemistry) PMID:9753681; (TS21, immunohistochemistry) PMID:22723769; 1 more
- Rapgef1: (TS28, knock-in reporter) PMID:24194600
- Hnrnph1 (heterogeneous nuclear ribonucleoprotein H1): (TS27, RNA in situ) PMID:16033648
- Irx2: (TS22, RNA in situ) PMID:14681479; (TS21, RNA in situ) PMID:11520674
- Nfatc2: (TS23, RNA in situ) PMID:21267068
- Gabrg2: (TS28, RNA in situ) PMID:16602821
- Col9a3: (TS28, RNA in situ) PMID:16602821
- Hes7: (TS21, RNA in situ) PMID:15618518; (TS27, RNA in situ) PMID:15618518
- Prkcd: (TS28, RNA in situ) PMID:1477958; (TS28, RNA in situ) PMID:16602821; 1 more
- Ms4a1: (TS28, RNA in situ) PMID:16602821
- Lhfpl6: (TS23, RNA in situ) PMID:21267068
- Rbm3: (TS27, RNA in situ) PMID:16033648
- Pitx3: (TS28, knock-in reporter) PMID:24194600
- Chst15: (TS22, RNA in situ) PMID:14681479
- Ppp1r14b: (TS21, RNA in situ) PMID:15618518
- Nr2c1: (TS22, immunohistochemistry) PMID:26712358; (TS21, RNA in situ) PMID:15618518
- Zcchc7: (TS27, RNA in situ) PMID:16033648
- Atp5f1b: (TS28, RNA in situ) PMID:16602821
- Calm1: (TS28, RNA in situ) PMID:16602821; (TS22, RNA in situ) PMID:14681479
- Bin1: (TS28, RNA in situ) PMID:16602821
- Slitrk6: (TS21, RNA in situ) PMID:14643680; (TS25, RNA in situ) PMID:14550773; 2 more
- Ackr1: (TS28, RNA in situ) PMID:16602821
- Zfyve19: (TS28, RNA in situ) PMID:16602821
- Kars1: (TS22, RNA in situ) PMID:14681479
- Fam222b: (TS28, RNA in situ) PMID:16602821
- Slc15a2: (TS22, RNA in situ) PMID:14681479; (TS23, RNA in situ) PMID:21267068
- Gprin1: (TS23, RNA in situ) PMID:18729205; (TS27, RNA in situ) PMID:18729205; 1 more
- Pou2f1: (TS21, RNA in situ) PMID:15618518
- Ntrk2: (TS28, RNA in situ) PMID:18760367; (TS28, RNA in situ) PMID:16602821; 2 more
- Camk4: (TS28, RNA in situ) PMID:16602821
- Ppargc1a: (TS27, RNA in situ) PMID:16033648
- Slc6a2: (TS28, RT-PCR) PMID:17408864
- Srebf1: (TS27, RNA in situ) PMID:15618518; (TS21, RNA in situ) PMID:15618518; 1 more
- Neurod1: (TS21, RNA in situ) PMID:15618518; (TS21, RNA in situ) PMID:20058311; 4 more
- Tfap2d (transcription factor AP-2, delta): (TS20, immunohistochemistry) PMID:21858141; (TS20, RNA in situ) PMID:21858141
- Osr1 (odd-skipped related transcription factor 1): (TS27, RNA in situ) PMID:15618518
- Ppfia1: (TS28, RNA in situ) PMID:16602821; (TS28, immunohistochemistry) PMID:21618221; 1 more
- Stxbp1: (TS28, knock-in reporter) PMID:24194600; (TS28, western) PMID:32073399
- Phyh: (TS22, RNA in situ) PMID:14681479
- Ckmt1: (TS28, RNA in situ) PMID:16602821
- Tshz1: (TS23, RNA in situ) PMID:21267068
- Aspm (abnormal spindle microtubule assembly): (TS28, RNA in situ) PMID:16602821
- Six3: (TS25, RNA in situ) PMID:15973738; (TS28, RNA in situ) PMID:16602821; 11 more
- Camk1d: (TS28, RNA in situ) PMID:17056143; (TS26, RNA in situ) PMID:17056143
- Bhlhe23: (TS22, RNA in situ) PMID:14681479
- Kif11: (TS22, RNA in situ) PMID:14681479
- Foxq1: (TS27, RNA in situ) PMID:15618518
- Dmrtb1: (TS20, RNA in situ) PMID:41630050; (TS26, RNA in situ) PMID:41630050
- Cdh24: (TS26, RNA in situ) PMID:28558017
- Gart: (TS22, RNA in situ) PMID:14681479
- Shc2: (TS28, western) PMID:15716419
- Atp6v1a: (TS22, RNA in situ) PMID:14681479
- Snap47: (TS28, RNA in situ) PMID:16621800; (TS28, western) PMID:16621800
- Bmp1: (TS28, RNA in situ) PMID:16602821
- Rpn2: (TS22, RNA in situ) PMID:14681479
- Epha2: (TS28, RNA in situ) PMID:16602821
- Iglon5: (TS27, RNA in situ) PMID:34599206; (TS24, RNA in situ) PMID:34599206; 1 more
- Sox2: (TS27, RNA in situ) PMID:15618518; (TS21, RNA in situ) PMID:15618518; 1 more
- BC031181: (TS28, RNA in situ) PMID:16602821
- Ugt1a2: (TS22, RNA in situ) PMID:14681479
- Slc7a8: (TS28, knock-in reporter)
- Arpc1a: (TS28, RNA in situ) PMID:16602821
- Park7: (TS28, RNA in situ) PMID:16602821
- Dars1: (TS22, RNA in situ) PMID:14681479
- Psmg1: (TS28, RNA in situ) PMID:16602821
- Stim2: (TS28, knock-in reporter) PMID:24194600
- Trim28 (tripartite motif-containing 28): (TS27, RNA in situ) PMID:15618518; (TS28, RNA in situ) PMID:16602821
- Rps6ka2: (TS22, RNA in situ) PMID:14681479
- Rnf130: (TS28, RNA in situ) PMID:16602821
- Akr1d1: (TS22, RNA in situ) PMID:14681479
- Ophn1: (TS28, RNA in situ) PMID:16602821
- Fabp7: (TS21, immunohistochemistry) PMID:21192082; (TS28, RNA in situ) PMID:16602821
- Efna5: (TS20, immunohistochemistry) PMID:19576892; (TS26, immunohistochemistry) PMID:20738842; 17 more
- Slc5a3: (TS22, RNA in situ) PMID:14681479
- Esrrg: (TS26, RNA in situ) PMID:11025225; (TS21, RNA in situ) PMID:15618518; 3 more
- Pou5f1: (TS28, RNA in situ) PMID:16602821
- 2410002F23Rik: (TS28, RNA in situ) PMID:16602821
- Rtn4rl2: (TS28, RNA in situ) PMID:14664809
- Prkacb: (TS22, RNA in situ) PMID:14681479
- Ndufs2: (TS22, RNA in situ) PMID:14681479
- Hmgb2: (TS27, RNA in situ) PMID:15618518; (TS21, RNA in situ) PMID:15618518
- Ptprs: (TS28, RNA in situ) PMID:16602821
- Rbms1 (RNA binding motif, single stranded interacting protein 1): (TS28, RNA in situ) PMID:16602821; (TS27, RNA in situ) PMID:16033648
- Emx2: (TS27, RNA in situ) PMID:15618518; (TS20, RNA in situ) PMID:1352754; 2 more
- Nipbl: (TS22, RNA in situ) PMID:14681479
- Dlx6os1: (TS22, RNA in situ) PMID:15376329
- Sez6l: (TS28, RNA in situ) PMID:16602821
- Flrt3: (TS21, knock-in reporter) PMID:24560577
- Ugdh: (TS22, RNA in situ) PMID:14681479
- Rbm39: (TS28, RNA in situ) PMID:16602821; (TS27, RNA in situ) PMID:16033648
- Prkch: (TS28, knock-in reporter) PMID:24194600
- Abcb6: (TS28, RNA in situ) PMID:16602821
- Rab3c: (TS28, knock-in reporter) PMID:24194600
- Helt: (TS20, RNA in situ) PMID:28219675
- Nup88: (TS27, RNA in situ) PMID:16033648
- Crb1: (TS24, RNA in situ) PMID:11744384; (TS22, RNA in situ) PMID:11744384; 2 more
- Fzd8: (TS28, knock-in reporter)
- Evx1: (TS27, RNA in situ) PMID:15618518; (TS28, RNA in situ) PMID:16602821; 1 more
- Cldn5: (TS28, RT-PCR) PMID:14614146; (TS28, RNA in situ) PMID:16602821
- Slc30a1: (TS22, RNA in situ) PMID:14681479
- Alyref: (TS27, RNA in situ) PMID:16033648
- Hs6st1 (heparan sulfate 6-O-sulfotransferase 1): (TS22, RNA in situ) PMID:14681479
- Pde7a: (TS22, RNA in situ) PMID:14681479
- Ascl2: (TS22, RNA in situ) PMID:14681479
- Akap11: (TS28, knock-in reporter) PMID:24194600
- Rcan1: (TS22, RNA in situ) PMID:14681479
- Mrap: (TS28, RNA in situ) PMID:12036298
- Htr1a: (TS28, RNA in situ) PMID:16602821
- Acss2: (TS22, RNA in situ) PMID:14681479
- Slc24a3: (TS23, RNA in situ) PMID:21267068
- F2r: (TS28, RNA in situ) PMID:16602821
- Zyx (zyxin): (TS27, RNA in situ) PMID:15618518; (TS21, RNA in situ) PMID:15618518
- Lhx5: (TS20, RNA in situ) PMID:9022063; (TS20, RNA in situ) PMID:11567052; 7 more
- Arf2: (TS28, western) PMID:38227057
- Cyp39a1: (TS22, RNA in situ) PMID:14681479
- Kif4: (TS22, RNA in situ) PMID:14681479
- Elk3: (TS22, RNA in situ) PMID:14681479
- Mafb: (TS27, RNA in situ) PMID:15618518; (TS21, RNA in situ) PMID:15618518
- Ptgs1: (TS22, RNA in situ) PMID:14681479
- Kdm1b: (TS22, RNA in situ) PMID:14681479
- Hsd17b10: (TS22, RNA in situ) PMID:14681479
- Nat1: (TS28, knock-in reporter) PMID:24194600
- Zscan21: (TS21, RNA in situ) PMID:15618518
- Hgh1: (TS28, RNA in situ) PMID:16602821
- Npas1: (TS28, RNA in situ) PMID:9012850; (TS21, RNA in situ) PMID:15618518
- Flrt2: (TS28, RNA in situ) PMID:16602821
- Prmt1: (TS27, RNA in situ) PMID:16033648
- Ptprt: (TS22, RNA in situ) PMID:17953485; (TS22, RNA in situ) PMID:14681479
- Phf21a: (TS21, RNA in situ) PMID:15618518
- Sdhb (succinate dehydrogenase complex, subunit B, iron sulfur (Ip)): (TS22, RNA in situ) PMID:14681479
- Arg2 (arginase type II): (TS22, RNA in situ) PMID:14681479
- Akap10: (TS28, RNA in situ) PMID:16602821
- Ces2g: (TS22, RNA in situ) PMID:14681479
- Suv39h2: (TS22, RNA in situ) PMID:14681479
- Trpv5: (TS28, RNA in situ) PMID:16602821
- Sprr2a1 (small proline-rich protein 2A1): (TS28, RNA in situ) PMID:16602821
- Supt16: (TS22, RNA in situ) PMID:14681479
- Sv2b: (TS22, RNA in situ) PMID:14681479; (TS28, immunohistochemistry) PMID:21862448
- Myt1: (TS21, RNA in situ) PMID:24214099; (TS21, RNA in situ) PMID:15618518; 1 more
- Postn: (TS21, immunohistochemistry) PMID:18040074; (TS20, immunohistochemistry) PMID:18040074
- Cd247: (TS28, RNA in situ) PMID:16602821
- Tlx3: (TS27, RNA in situ) PMID:15618518; (TS21, RNA in situ) PMID:15618518; 1 more
- Tecr: (TS22, RNA in situ) PMID:14681479
- Hadha: (TS22, RNA in situ) PMID:14681479
- Psph: (TS22, RNA in situ) PMID:14681479
- Fkbp3 (FK506 binding protein 3): (TS22, RNA in situ) PMID:14681479
- Prmt6: (TS23, RNA in situ) PMID:21267068; (TS27, RNA in situ) PMID:16033648
- Mif: (TS22, RNA in situ) PMID:14681479; (TS28, RNA in situ) PMID:16602821
- Tmeff1: (TS23, RNA in situ) PMID:11025219; (TS22, RNA in situ) PMID:14681479
- Hsp90ab1: (TS28, RNA in situ) PMID:16602821
- Atrip: (TS28, knock-in reporter) PMID:24194600
- Wnt8b: (TS20, RNA in situ) PMID:12379852; (TS22, RNA in situ) PMID:14681479; 1 more
- Dusp14: (TS28, RNA in situ) PMID:16602821
- Mupc: (TS22, RNA in situ) PMID:14681479
- Gpatch1 (G patch domain containing 1): (TS27, RNA in situ) PMID:16033648
- Snap91 (synaptosomal-associated protein 91): (TS28, RNA in situ) PMID:16602821
- Adcy9: (TS28, RNA in situ) PMID:16615126; (TS22, RNA in situ) PMID:14681479
- Atp6ap2: (TS28, RNA in situ) PMID:15226823
- Barx1: (TS27, RNA in situ) PMID:15618518
- Arid1a: (TS21, RNA in situ) PMID:15618518; (TS22, RNA in situ) PMID:14681479
- Zfp524: (TS21, RNA in situ) PMID:15618518
- Ppp2r5c: (TS28, RNA in situ) PMID:16602821
- Trim9: (TS28, western) PMID:20085810; (TS28, RNA in situ) PMID:16602821; 6 more
- Hnf1b: (TS21, RNA in situ) PMID:15618518; (TS27, RNA in situ) PMID:15618518; 1 more
- Vsx2: (TS23, RNA in situ) PMID:7914735; (TS21, RNA in situ) PMID:15618518; 2 more
- Plcb3 (phospholipase C, beta 3): (TS22, RNA in situ) PMID:14681479
- Syt4: (TS22, RNA in situ) PMID:14681479
- Ank1: (TS28, RNA in situ) PMID:16602821
- Dock8 (dedicator of cytokinesis 8): (TS28, RNA in situ) PMID:16602821
- Hnrnpr: (TS27, RNA in situ) PMID:16033648
- Rmst: (TS28, northern) PMID:20062813
- Acot3: (TS22, RNA in situ) PMID:14681479
- Ptprk: (TS20, RNA in situ) PMID:9510027; (TS26, RNA in situ) PMID:9510027; 1 more
- Mgat4b: (TS22, RNA in situ) PMID:14681479
- Ccl25: (TS28, RNA in situ) PMID:16602821
- H2-Q1: (TS28, RT-PCR) PMID:18416856
- Rfx3: (TS21, RNA in situ) PMID:15618518; (TS27, RNA in situ) PMID:15618518
- Nfia: (TS21, RNA in situ) PMID:15618518; (TS22, RNA in situ) PMID:14681479; 2 more
- Fmod: (TS28, RNA in situ) PMID:16602821
- Ldb3: (TS22, RNA in situ) PMID:14681479
- Itsn1: (TS22, RNA in situ) PMID:14681479
- Rfc1: (TS21, RNA in situ) PMID:15618518; (TS27, RNA in situ) PMID:15618518
- Tango2: (TS28, RT-PCR) PMID:14614146
- Onecut2: (TS20, RNA in situ) PMID:12971999
- Pld1: (TS22, RNA in situ) PMID:14681479
- Edf1: (TS28, RNA in situ) PMID:16602821
- Hivep1: (TS27, RNA in situ) PMID:15618518; (TS21, RNA in situ) PMID:15618518
- Pde4dip: (TS22, RNA in situ) PMID:14681479
- Caml: (TS28, RNA in situ) PMID:16602821
- Ppp4r3b: (TS28, RNA in situ) PMID:16602821
- Nisch: (TS28, RNA in situ) PMID:16602821

Structure: thalamus
Identifier: EMAPA:17540
Parent terms: part of diencephalon
Child terms with annotated genes: thalamus mantle layer (298); thalamus marginal layer (3); thalamus ventricular layer (229); interthalamic adhesion (1); dorsal thalamus (273); thalamic nucleus (237); thalamus vascular element (1); thalamus subventricular zone (2)
